microRNA set: negative regulation of molecular function (GO:0044092)
Species: Mus musculus
Database: miEAA, GO Annotations indirect mature

microRNAs (8):
mmu-miR-466e-3p, mmu-miR-297b-3p, mmu-miR-323-3p, mmu-miR-466n-3p, mmu-miR-669m-3p, mmu-miR-467g, mmu-miR-466d-3p, mmu-miR-466a-3p
